Organism: Rattus norvegicus
Source: Alliance of Genome Resources disease annotations
Evidence codes: IEA electronic annotation

Associated genes (1):
- Lhx4 (LIM homeobox 4): implicated via orthology, IEA based on LHX4 (Hsa)

Disease: combined pituitary hormone deficiency 4
A combined pituitary hormone deficiency that has material basis in heterozygous mutation in the LHX4 gene on chromosome 1q25.
Identifier: DOID:0061017
Synonyms: combined pituitary hormone deficiency with or without cerebellar defects; CPHD4; LHX4-RELATED CONDITION; short stature, pituitary and cerebellar defects, and small sella turcica; short stature-pituitary and cerebellar defects-small sella turcica syndrome
Parent terms: is a autosomal dominant disease; is a Multiple Abnormalities; is a combined pituitary hormone deficiency
